Set: Lung-nk cell
Species: Homo sapiens
Database: Harmonizome dataset Tabula Sapiens Gene-Cell Associations
Description: nk cell from lung associated with CL_0000623 (Tabula Sapiens)
Set type: cell type
Association: gene-cell type associations by differential expression of gene across cell types
Measurement: gene expression by RNA-seq

Genes (100):
FGFBP2, GZMB, GNLY, NKG7, KLRF1, SH2D1B, TTN, PRPS2, TPM1, NREP, CACNA2D2, NRL, HBA1, KHK, ASB2, SLC8A1, CSTB, RAB11FIP3, CLIC3, ERP27, APOC1, SLC25A4, ACP5, MLLT11, CRYZ,
OBSCN, PFKP, LPCAT1, AKR1B1, EMC10, CCL18, CSTA, AK5, CRYL1, GCHFR, SLC16A4, HOPX, ISYNA1, AMACR, PPP1R12B, RBPMS2, FADS2, C1QB, MARCO, SPON2, NCAM1, FDX1, SLC4A4, KLRD1, TMOD1,
DUOX1, SOX12, MDH1, TSPAN2, PSAT1, RAMP1, SC5D, MUC1, KCNQ5, DPF3, S1PR5, MYH11, TREM1, PDLIM5, CCDC28B, TTC38, SLCO4C1, BDH2, TESC, QPRT, FTL, RAPSN, DECR2, SEC61A2, GDF15,
NMUR1, APOE, S100A9, C1QA, SUCLG1, TRIM24, TRIM54, TPMT, USP28, GAS1, LACTB2, IFI6, SVIL, BNIP3, FABP4, PEPD, S100A8, SCGB3A1, ELP5, TMEM163, SERPINA1, ANXA4, GAMT, ANKRD36C, SLC2A9
